GO term: cytoplasmic translation
Species: Sus scrofa
Database: Gene Ontology annotations
Description: The chemical reactions and pathways resulting in the formation of a protein in the cytoplasm. This is a ribosome-mediated process in which the information in messenger RNA (mRNA) is used to specify the sequence of amino acids in the protein.
Identifier: GO:0002181
Parent terms: is a translation
Child terms with annotated genes: cytoplasmic translational elongation (29); cytoplasmic translational initiation (28); cytoplasmic translational termination (1)
Aspect: biological process
Evidence codes: IBA biological aspect of ancestor; IEA electronic annotation; ISS sequence or structural similarity

Genes annotated directly (10):
- RPL10 (ribosomal protein L10): involved in, ISS
- RPL18 (ribosomal protein L18): involved in, IBA; IEA; ISS
- RPL36 (ribosomal protein L36): involved in, IBA; IEA
- RPL38 (ribosomal protein L38): involved in, IBA; IEA
- RPL6 (ribosomal protein L6): involved in, ISS; IEA
- RPS21 (ribosomal protein S21): involved in, ISS; IBA; IEA
- RPS23 (ribosomal protein S23): involved in, ISS
- RPS26 (ribosomal protein S26): involved in, IEA; ISS
- RPS28 (ribosomal protein S28): involved in, ISS; IEA
- RPS29 (ribosomal protein S29): involved in, ISS; IBA

Genes annotated directly: involved in, IBA (69):
- F1SBK3
- RPL8 (ribosomal protein L8)
- A0A8W4FP36
- F1RPY4
- A0A8W4FKH5
- A0A287AAN1
- DRG2 (developmentally regulated GTP binding protein 2)
- A0A4X1VT12
- A0A8W4FGN7
- A0A8W4FMI9
- A0A8W4FR24
- A0A5G2QVN8
- A0A287BAK0
- RPL18A (ribosomal protein L18a)
- A0A287BM12
- RPSA (ribosomal protein SA)
- RPL26L1 (ribosomal protein L26 like 1)
- A0A287ATQ7
- SARS1 (seryl-tRNA synthetase 1)
- A0A287A0Y8
- A0A4X1U758
- A0A5G2QST0
- RPL22 (ribosomal protein L22)
- A0A8W4F774
- RPL29 (ribosomal protein L29)
- RPS8 (ribosomal protein S8)
- RPL31 (ribosomal protein L31)
- RPL17 (ribosomal protein L17)
- A0A8W4FP38
- A0A287BRW3
- A0A8W4FNS9
- LOC100155659 (large ribosomal subunit protein eL42-like)
- RPL36AL (ribosomal protein L36a like)
- RPS24 (ribosomal protein S24)
- A0A8W4FLJ0
- RPL26 (ribosomal protein L26)
- A0A8W4FCJ8
- F1SRB7
- A0A8W4FAV9
- A0A8W4FIH6
- RPL22L1 (ribosomal protein L22 like 1)
- DRG1 (developmentally regulated GTP binding protein 1)
- RPLP1 (ribosomal protein lateral stalk subunit P1)
- A0A8W4FLW0
- LOC102163847 (large ribosomal subunit protein eL42-like)
- RPL15 (ribosomal protein L15)
- A0A287B8F8
- A0A5G2QHB8
- A0A8W4FKD0
- RPL36A (ribosomal protein L36a)
- A0A287BLX7
- A0A8W4F8X4
- A0A287AW71
- A0A287B153
- A0A8W4F7D1
- F1SLI2
- A0A287BHR5
- A0A287BRE8
- RPL39 (ribosomal protein L39)
- A0A286ZJ84
- A0A287AZ41
- A0A8W4FH30
- A0A8W4F8G1
- A0A4X1T5S0
- A0A8W4FEC2
- A0A287A3F6
- F1SNB6
- A0A8W4F9H8
- A0A8W4FNU7

Genes annotated directly: involved in, IEA (13):
FTSJ1, RPL13A, RPL23, RPL23A, RPL27, RPL28, RPL3, RPL32, RPL37, RPLP0, RPS14, RPS9, UBA52

Further genes annotated to more specific terms (58):
- USP10 (ubiquitin specific peptidase 10)
- EIF3L (eukaryotic translation initiation factor 3 subunit L)
- RPLP2 (ribosomal protein lateral stalk subunit P2)
- LTN1 (listerin E3 ubiquitin protein ligase 1)
- EIF2S3B
- EIF2S2 (eukaryotic translation initiation factor 2 subunit beta)
- ASCC3 (activating signal cointegrator 1 complex subunit 3)
- EIF4A1 (eukaryotic translation initiation factor 4A1)
- EIF3E (eukaryotic translation initiation factor 3 subunit E)
- EIF3A (eukaryotic translation initiation factor 3 subunit A)
- ANKZF1 (ankyrin repeat and zinc finger peptidyl tRNA hydrolase 1)
- LOC100738684 (malignant T-cell-amplified sequence 1)
- EIF3G (eukaryotic translation initiation factor 3 subunit G)
- DENR (density regulated re-initiation and release factor)
- I3LLC8
- DDRGK1 (DDRGK domain containing 1)
- RNF14 (ring finger protein 14)
- EIF3M (eukaryotic translation initiation factor 3 subunit M)
- KLHDC10 (kelch domain containing 10)
- EIF3C
- UFSP2 (UFM1 specific peptidase 2)
- EIF3D (eukaryotic translation initiation factor 3 subunit D)
- EIF2S3 (eukaryotic translation initiation factor 2 subunit gamma)
- MCTS1 (MCTS1 re-initiation and release factor)
- MRPL58 (mitochondrial ribosomal protein L58)
- NEMF (nuclear export mediator factor)
- MTRFR (mitochondrial translation release factor in rescue)
- EIF2D (eukaryotic translation initiation factor 2D)
- EIF3J (eukaryotic translation initiation factor 3 subunit J)
- SAYSD1 (SAYSVFN motif domain containing 1)
- SLBP (stem-loop histone mRNA binding protein)
- ELAC1 (elaC ribonuclease Z 1)
- ASCC2 (activating signal cointegrator 1 complex subunit 2)
- ABCE1 (ATP binding cassette subfamily E member 1)
- LOC100624149 (eukaryotic translation initiation factor 2 subunit 3)
- ETF1 (eukaryotic translation termination factor 1)
- PTRH1 (peptidyl-tRNA hydrolase 1 homolog)
- PELO (pelota mRNA surveillance and ribosome rescue factor)
- EIF5 (eukaryotic translation initiation factor 5)
- EIF2B5 (eukaryotic translation initiation factor 2B subunit epsilon)
- F1RNZ2
- LOC102161719 (eukaryotic translation initiation factor 3 subunit B)
- TRNT1 (tRNA nucleotidyl transferase 1)
- RNF25 (ring finger protein 25)
- RACK1 (receptor for activated C kinase 1)
- HBS1L (HBS1 like translational GTPase)
- EIF2B2 (eukaryotic translation initiation factor 2B subunit beta)
- UFL1 (UFM1 specific ligase 1)
- GCN1 (GCN1 activator of EIF2AK4)
- EIF3H (eukaryotic translation initiation factor 3 subunit H)
- GIGYF2 (GRB10 interacting GYF protein 2)
- MTRES1 (mitochondrial transcription rescue factor 1)
- EIF3F (eukaryotic translation initiation factor 3 subunit F)
- TRIP4 (thyroid hormone receptor interactor 4)
- EIF3I (eukaryotic translation initiation factor 3 subunit I)
- ZNF598 (zinc finger protein 598, E3 ubiquitin ligase)
- EIF2B3 (eukaryotic translation initiation factor 2B subunit gamma)
- EIF3K (eukaryotic translation initiation factor 3 subunit K)
